# A2NVP9 (part 1 of 4)

Organism: Homo sapiens
Source: GTRD 20.06
Method: at least one ChIP-seq meta-cluster of the factor in the promoter, -1000 to +100 bp from the transcription start site

Bound genes (11834):
A1CF, A2ML1, AAAS, AACS, AADAT, AAGAB, AAK1, AAMDC, AAMP, AAR2, AARS1, AARS2, AARSD1, AASDH, AASS, AATF, ABCA11P, ABCA15P, ABCA5, ABCA7, ABCB10, ABCB4, ABCB5, ABCB6, ABCB7,
ABCB8, ABCB9, ABCC1, ABCC10, ABCC13, ABCC4, ABCC5, ABCC5-AS1, ABCC8, ABCD4, ABCE1, ABCF1, ABCF2, ABCF3, ABCG1, ABHD11, ABHD12, ABHD13, ABHD14A, ABHD14A-ACY1, ABHD14B, ABHD16A, ABHD17B, ABHD17C, ABHD18,
ABHD2, ABHD3, ABHD4, ABHD6, ABHD8, ABI1, ABITRAM, ABL1, ABLIM1, ABR, ABRAXAS1, ABT1, ABTB1, ABTB3, AC002310.4, AC002470.1, AC004053.1, AC004156.1, AC004160.1, AC004241.4, AC004477.3, AC004551.1, AC004672.2, AC004702.1, AC004771.4,
AC004801.3, AC004839.2, AC004870.4, AC004908.2, AC005019.2, AC005100.1, AC005154.4, AC005280.1, AC005332.1, AC005332.4, AC005342.1, AC005523.1, AC005540.1, AC005549.1, AC005696.1, AC005703.1, AC005722.4, AC005759.1, AC005786.2, AC005828.4, AC005920.1, AC005921.2, AC005972.1, AC005972.3, AC005999.1,
AC006116.9, AC006159.2, AC006449.6, AC006581.1, AC006947.1, AC007029.1, AC007036.2, AC007038.2, AC007491.1, AC007496.1, AC007620.2, AC007823.1, AC007834.1, AC007879.1, AC008083.3, AC008083.4, AC008164.1, AC008250.2, AC008268.1, AC008269.1, AC008406.3, AC008415.1, AC008440.3, AC008507.2, AC008522.1,
AC008572.1, AC008601.1, AC008686.1, AC008703.1, AC008734.2, AC008735.2, AC008750.5, AC008764.2, AC008764.5, AC008764.6, AC008897.2, AC008897.3, AC009088.3, AC009126.1, AC009127.1, AC009133.4, AC009229.2, AC009495.3, AC009498.1, AC009509.2, AC009522.1, AC009560.1, AC009686.1, AC009812.1, AC009961.1,
AC009975.2, AC010198.1, AC010267.1, AC010271.2, AC010273.3, AC010319.3, AC010325.2, AC010327.5, AC010387.1, AC010401.1, AC010401.2, AC010487.3, AC010735.2, AC010761.6, AC010997.3, AC011287.1, AC011445.2, AC011498.1, AC011815.1, AC012038.1, AC012307.1, AC012313.7, AC012313.9, AC012360.2, AC012368.1,
AC012409.1, AC012442.2, AC012588.1, AC012615.1, AC013394.1, AC013565.3, AC013724.1, AC015468.3, AC015712.7, AC015726.1, AC015726.2, AC015795.1, AC015802.3, AC015802.4, AC015845.2, AC015849.2, AC015908.4, AC016027.1, AC016229.2, AC016257.1, AC016396.1, AC016773.1, AC016822.1, AC016876.3, AC016885.1,
AC016885.2, AC017048.3, AC018521.2, AC018557.2, AC018653.1, AC018653.3, AC018690.1, AC018926.2, AC019185.2, AC019193.2, AC019197.1, AC019254.1, AC020656.2, AC020659.2, AC020661.4, AC020891.1, AC020922.4, AC020934.2, AC020978.4, AC020978.5, AC021016.3, AC021549.1, AC022098.4, AC022166.2, AC022467.1,
AC022498.1, AC022509.3, AC022509.4, AC022537.1, AC022634.2, AC022679.2, AC022784.3, AC022884.1, AC022916.1, AC023137.1, AC023310.4, AC023421.2, AC023509.3, AC023669.1, AC024267.6, AC024575.1, AC025187.1, AC025271.3, AC025287.2, AC025437.2, AC025437.5, AC025766.1, AC025822.2, AC026191.1, AC026202.2,
AC026202.3, AC026316.2, AC026458.2, AC026691.1, AC026726.1, AC026780.1, AC027018.1, AC027031.2, AC027279.1, AC027307.1, AC027335.1, AC027644.3, AC027801.1, AC032019.1, AC034102.3, AC034223.1, AC048383.1, AC055717.2, AC055811.3, AC062004.1, AC067747.1, AC067930.1, AC068205.2, AC068295.1, AC068389.1,
AC068473.5, AC068580.1, AC068724.1, AC068831.6, AC068985.1, AC069061.2, AC069148.1, AC069185.1, AC069503.1, AC069542.2, AC072062.1, AC073115.1, AC073314.1, AC073323.1, AC073464.1, AC073508.3, AC073842.2, AC074032.1, AC074044.1, AC074344.2, AC078846.1, AC079305.1, AC079328.2, AC079414.3, AC079447.1,
AC079834.2, AC080013.3, AC080013.5, AC080075.1, AC083836.1, AC083843.2, AC083862.2, AC083880.1, AC084018.1, AC084116.1, AC084125.1, AC084809.1, AC084871.1, AC087239.1, AC087289.2, AC087388.1, AC087612.1, AC087620.1, AC087623.1, AC087749.2, AC087752.3, AC087897.2, AC090150.2, AC090241.3, AC090260.1,
AC090409.1, AC090503.2, AC090607.5, AC090679.2, AC090844.2, AC090912.3, AC091163.1, AC091180.3, AC091180.5, AC091212.1, AC091271.1, AC091965.1, AC092117.1, AC092132.1, AC092171.4, AC092279.1, AC092295.1, AC092422.1, AC092435.1, AC092567.1, AC092675.1, AC092747.1, AC092794.2, AC092807.3, AC092944.1,
AC093152.1, AC093157.2, AC093248.1, AC093277.1, AC093496.1, AC093503.1, AC093523.1, AC093620.1, AC093627.7, AC093639.1, AC093677.2, AC093725.2, AC093732.2, AC093857.1, AC093916.1, AC096540.1, AC096588.1, AC096745.2, AC096920.1, AC097478.2, AC097478.3, AC097641.2, AC098850.2, AC098934.4, AC099066.1,
AC099509.2, AC099554.1, AC099811.5, AC100778.3, AC100835.1, AC100872.2, AC103591.3, AC103724.3, AC103808.3, AC103952.1, AC104123.1, AC104461.1, AC104506.1, AC104640.1, AC104653.2, AC104662.2, AC104777.1, AC104785.1, AC104984.1, AC104984.5, AC105046.1, AC105137.2, AC105219.2, AC106028.2, AC106037.3,
AC106791.2, AC106858.1, AC107241.1, AC107463.1, AC107884.2, AC108134.2, AC108482.1, AC108751.4, AC110285.5, AC110285.6, AC110769.2, AC111182.1, AC112187.3, AC112220.2, AC112484.1, AC114271.1, AC114488.3, AC114760.2, AC114956.1, AC116025.2, AC116036.2, AC117394.2, AC117462.1, AC118553.1, AC118658.1,
AC118755.2, AC119427.1, AC119677.1, AC120024.1, AC124067.4, AC124784.1, AC124944.1, AC125494.1, AC125603.1, AC125603.3, AC126768.1, AC126768.2, AC127002.2, AC127496.4, AC127521.1, AC127522.1, AC129510.1, AC130324.3, AC130343.2, AC131212.1, AC131235.3, AC131934.1, AC132825.3, AC133552.5, AC134349.1,
AC134772.1, AC135048.2, AC135048.3, AC135050.5, AC135178.4, AC135279.4, AC135507.1, AC135895.1, AC137590.2, AC137630.3, AC138207.4, AC138466.1, AC139530.1, AC142472.1, AC144450.1, AC145124.1, AC145207.2, AC145285.3, AC211476.2, AC231533.1, AC233992.3, AC239800.2, AC242426.2, AC242426.3, AC243571.2,
AC243585.2, AC243773.2, AC243960.3, AC243965.2, AC245014.1, AC246785.3, ACAA1, ACAA2, ACACA, ACAD10, ACAD11, ACAD8, ACAD9, ACADL, ACADM, ACADSB, ACADVL, ACAP2, ACAP3, ACAT1, ACAT2, ACBD4, ACBD5, ACD, ACER2,
ACER3, ACIN1, ACLY, ACNATP, ACO2, ACOT13, ACOT7, ACOT8, ACOT9, ACOX1, ACOX2, ACOX3, ACP2, ACP3, ACSF3, ACSL3, ACSM3, ACSS1, ACSS2, ACSS3, ACTBP1, ACTG1P25, ACTL6A, ACTMAP, ACTN1,
ACTN1-DT, ACTN3, ACTN4, ACTR10, ACTR1B, ACTR2, ACTR3, ACTR3C, ACTR6, ACVR1, ACYP1, ACYP2, AD000671.3, ADAM15, ADAM17, ADAM2, ADAM22, ADAM7, ADAM7-AS2, ADAM9, ADAMTS17, ADAMTS18, ADAMTS6, ADAMTS7P4, ADAMTS9-AS1,
ADAMTSL4, ADAMTSL5, ADAP2, ADAR, ADARB1, ADAT1, ADAT2, ADAT3, ADCK1, ADCK5, ADCY5, ADCY6, ADCY6-DT, ADD1, ADD3, ADGRA2, ADGRA3, ADGRB3, ADGRF3, ADGRG1, ADGRG6, ADGRG7, ADGRL1, ADGRL1-AS1, ADGRL2,
ADGRV1, ADH1C, ADH4, ADH7, ADHFE1, ADIPOQ, ADIPOR1, ADIPOR2, ADK, ADNP, ADO, ADPGK, ADPRHL1, ADPRM, ADPRS, ADRA1A, ADRB1, ADRM1, ADSL, ADSS2, AEBP2, AEN, AF111167.1, AF127936.1, AF129408.1,
AFDN, AFF1, AFF3, AFF4, AFF4-DT, AFG1L, AFG2A, AFG2B, AFG3L1P, AFMID, AFTPH, AGA, AGAP3, AGAP4, AGBL1, AGBL4, AGFG1, AGFG2, AGGF1, AGK, AGK-DT, AGL, AGO1, AGO3, AGPAT1,
AGPAT3, AGPAT4-IT1, AGR2, AGRN, AGT, AGTPBP1, AGXT, AGXT2, AHCTF1, AHCYL2, AHI1, AHI1-DT, AHNAK2, AHR, AHSA2P, AHSG, AIDA, AIFM1, AIG1, AIMP1, AIMP2, AIRIM, AIRN, AJAP1, AJUBA,
AK2, AK5, AK6, AK7, AK9, AKAP1, AKAP1-DT, AKAP10, AKAP11, AKAP12, AKAP13, AKAP17A, AKAP2, AKAP3, AKAP5, AKAP6, AKAP7, AKAP8, AKAP8L, AKAP9, AKIRIN1, AKNAD1, AKR1A1, AKR1B1, AKR1C4,
AKR1D1, AKT1, AKT1S1, AKT2, AKTIP, AL008635.1, AL021026.1, AL021578.1, AL021878.2, AL022318.1, AL022323.2, AL023806.1, AL031274.1, AL031429.2, AL031665.2, AL031670.1, AL033379.1, AL034349.1, AL034374.1, AL034428.1, AL034548.1, AL035409.1, AL035416.1, AL049597.2, AL049775.2,
AL049775.3, AL049780.2, AL049794.2, AL049840.4, AL049869.2, AL050403.2, AL078645.1, AL080313.1, AL096799.1, AL096803.4, AL109614.1, AL109811.4, AL109945.1, AL117379.1, AL118558.3, AL121652.1, AL121759.2, AL121768.1, AL121790.2, AL121929.1, AL121999.1, AL122010.1, AL132712.1, AL132857.1, AL133260.2,
AL133297.1, AL133304.1, AL133410.1, AL133467.2, AL135786.2, AL135878.1, AL135902.2, AL135905.1, AL136115.1, AL136987.1, AL137060.3, AL137802.2, AL137856.1, AL138478.1, AL138760.1, AL138762.1, AL138895.1, AL138999.1, AL139021.1, AL139241.1, AL139246.4, AL139254.1, AL139286.2, AL139383.1, AL139384.2,
AL139412.1, AL157359.2, AL157373.2, AL157392.3, AL157392.5, AL157937.1, AL157938.2, AL158071.5, AL158152.2, AL158817.1, AL158835.2, AL158847.1, AL160262.1, AL160291.1, AL160313.1, AL161421.1, AL161645.1, AL161729.2, AL161756.1, AL161757.2, AL161772.1, AL161937.1, AL162311.3, AL162511.1, AL163953.1,
AL353622.2, AL353651.1, AL353708.1, AL353708.3, AL353771.1, AL353803.4, AL354984.2, AL355001.2, AL355075.4, AL355076.2, AL355303.1, AL355306.2, AL355472.3, AL355497.2, AL355974.1, AL356310.1, AL356488.2, AL356859.1, AL357033.3, AL358472.4, AL358933.1, AL359706.1, AL359711.2, AL359878.1, AL359880.1,
AL360012.1, AL360268.1, AL360268.2, AL365203.2, AL365295.1, AL365356.1, AL365436.2, AL391704.1, AL392172.1, AL442128.2, AL445309.1, AL449266.1, AL451069.2, AL451085.1, AL512288.1, AL512310.2, AL512310.9, AL512604.3, AL512625.2, AL512643.1, AL512652.1, AL513320.1, AL513523.3, AL513523.4, AL589935.1,
AL589990.1, AL590666.3, AL590705.1, AL590714.1, AL590723.1, AL590730.1, AL590787.1, AL590867.1, AL592071.1, AL596094.1, AL627171.1, AL645465.1, AL691482.3, AL731533.1, AL731537.2, AL731577.1, AL731577.2, AL731684.1, AL732314.6, AL807752.2, ALAD, ALAS1, ALB, ALCAM, ALDH18A1,
ALDH1A1, ALDH1A2, ALDH1A3, ALDH1B1, ALDH3B1, ALDH3B2, ALDH4A1, ALDH6A1, ALDH8A1, ALDOA, ALDOC, ALG1, ALG10, ALG10B, ALG11, ALG12, ALG14, ALG1L1P, ALG1L9P, ALG2, ALG3, ALG5, ALG8, ALG9, ALKBH1,
ALKBH2, ALKBH3, ALKBH4, ALKBH5, ALKBH6, ALKBH7, ALKBH8, ALOX15, ALOXE3, ALPK1, ALPL, ALS2, ALYREF, AMACR, AMBRA1, AMDHD2, AMER1, AMN1, AMN1-AS1, AMOTL2, AMPD3, AMTN, AMZ2, AMZ2P1, ANAPC1,
ANAPC10, ANAPC11, ANAPC13, ANAPC15, ANAPC16, ANAPC2, ANAPC4, ANAPC5, ANAPC7, ANGEL1, ANGPTL1, ANGPTL3, ANK1, ANK3, ANKAR, ANKEF1, ANKFY1, ANKH, ANKHD1, ANKHD1-DT, ANKHD1-EIF4EBP3, ANKIB1, ANKLE2, ANKMY1, ANKMY2,
ANKRA2, ANKRD1, ANKRD10, ANKRD11, ANKRD12, ANKRD13A, ANKRD13B, ANKRD13C, ANKRD13C-DT, ANKRD16, ANKRD17, ANKRD17-DT, ANKRD18B, ANKRD19P, ANKRD22, ANKRD23, ANKRD24, ANKRD26P4, ANKRD27, ANKRD28, ANKRD34A, ANKRD36C, ANKRD39, ANKRD40, ANKRD42,
ANKRD42-DT, ANKRD46, ANKRD54, ANKRD55-AS1, ANKRD62, ANKS1B, ANKS3, ANKS6, ANKUB1, ANKZF1, ANLN, ANO1, ANO2, ANO3, ANO4, ANO6, ANO8, ANP32A, ANP32AP1, ANP32B, ANP32E, ANTKMT, ANXA1, ANXA10, ANXA2,
ANXA4, ANXA7, AOPEP, AOX2P, AP000347.2, AP000477.1, AP000534.1, AP000769.2, AP000786.1, AP000894.4, AP001033.2, AP001062.2, AP001063.1, AP001172.1, AP001172.2, AP001178.3, AP001208.1, AP001266.1, AP001267.1, AP001269.4, AP001412.1, AP001437.1, AP001599.1, AP002478.2, AP002893.1,
AP003068.1, AP003068.3, AP003115.1, AP003170.3, AP003419.2, AP003501.1, AP003550.1, AP004609.3, AP005057.1, AP005131.2, AP005131.4, AP005242.3, AP005329.3, AP005432.1, AP005436.1, AP005436.2, AP006259.1, AP006545.2, AP1B1, AP1G1, AP1M1, AP1M2, AP2A1, AP2A2, AP2B1,
AP2M1, AP2S1, AP3B1, AP3D1, AP3M1, AP3M2, AP3S2, AP4B1, AP4E1, AP4M1, AP4S1, AP5M1, AP5Z1, APAF1, APBA3, APBB2, APBB3, APC, APEH, APEX1, APEX2, APH1A, API5, APIP, APLF,
APLP2, APMAP, APOBEC3B, APOD, APOF, APOL3, APOLD1, APOOL, APP, APP-DT, APPBP2, APPL1, APTR, APTX, AQP4, AQP4-AS1, AQP5, AQP5-AS1, AQP7, AQR, ARAF, ARAP1, ARAP2, ARAP2-AS1, ARB2A,
AREL1, ARF1, ARF3, ARF4, ARF6, ARFGAP1, ARFGAP2, ARFGEF1, ARFGEF2, ARFIP1, ARFIP2, ARFRP1, ARG1, ARG2, ARGLU1, ARHGAP1, ARHGAP10, ARHGAP11B-DT, ARHGAP15, ARHGAP19, ARHGAP19-SLIT1, ARHGAP21, ARHGAP24, ARHGAP26, ARHGAP28,
ARHGAP29-AS1, ARHGAP32, ARHGAP33, ARHGAP4, ARHGAP40, ARHGAP42, ARHGAP44, ARHGAP5, ARHGAP8, ARHGDIA, ARHGEF1, ARHGEF10, ARHGEF12, ARHGEF18, ARHGEF26, ARHGEF26-AS1, ARHGEF28, ARHGEF37, ARHGEF38, ARHGEF39, ARHGEF4, ARHGEF4-AS1, ARHGEF9, ARID1A, ARID1B,
ARID2, ARID3A, ARID3B, ARID4A, ARID4B, ARID5B, ARIH1, ARIH2, ARK2N, ARL1, ARL13B, ARL14EP, ARL14EPP1, ARL16, ARL2, ARL2-SNX15, ARL2BP, ARL4A, ARL5A, ARL5B, ARL6, ARL6IP1, ARL6IP4, ARL6IP5, ARL6IP6,
ARL8B, ARLNC1, ARMC1, ARMC10, ARMC2, ARMC6, ARMCX5, ARMCX5-GPRASP2, ARMH1, ARMH3, ARMH4, ARNT, ARNT2, ARPC1B, ARPC2, ARPC3, ARPC4, ARPC4-TTLL3, ARPC5L, ARRB1, ARRB2, ARRDC1, ARRDC1-AS1, ARRDC3, ARRDC3-AS1,
ARRDC4, ARSK, ARV1, ARVCF, ASAH1, ASAH2B, ASAP1, ASB1, ASB11, ASB13, ASB16-AS1, ASB5, ASB6, ASB7, ASB8, ASCC1, ASCC2, ASCC3, ASCL4, ASF1A, ASF1B, ASH1L, ASH2L, ASIC2, ASL,
ASNS, ASNSP1, ASPH, ASPM, ASPSCR1, ASS1, ASS1P3, ASTE1, ASXL1, ATAD2, ATAD2B, ATAD3A, ATAD3B, ATAD5, ATAT1, ATE1, ATF1, ATF2, ATF3, ATF4, ATF6, ATF6-DT, ATF6B, ATF7, ATF7-NPFF,
ATF7IP, ATG101, ATG12, ATG13, ATG14, ATG16L1, ATG16L2, ATG2A, ATG3, ATG4B, ATG4C, ATG4D, ATG5, ATG7, ATG9A, ATIC, ATL1, ATM, ATMIN, ATN1, ATOSA, ATOSB, ATP10A, ATP10D, ATP11A,
ATP11C, ATP13A3, ATP13A4, ATP1A1-AS1, ATP1B3, ATP23, ATP2A1, ATP2A1-AS1, ATP2A2, ATP2B1, ATP2B4, ATP2C1, ATP2C2, ATP5F1A, ATP5F1B, ATP5F1C, ATP5F1E, ATP5IF1, ATP5MC1, ATP5MC2, ATP5ME, ATP5MF, ATP5MF-PTCD1, ATP5MG, ATP5MJ,
ATP5MK, ATP5PB, ATP5PD, ATP5PF, ATP6AP1, ATP6AP1-DT, ATP6AP2, ATP6V0A2, ATP6V0D1, ATP6V0D1-DT, ATP6V0E1, ATP6V0E2, ATP6V0E2-AS1, ATP6V1A, ATP6V1B2, ATP6V1C1, ATP6V1D, ATP6V1E1, ATP6V1G1, ATP6V1G1P2, ATP6V1G2, ATP6V1G2-DDX39B, ATP6V1H, ATP7B, ATP8A1,
ATP8A2P2, ATP8B1, ATP8B1-AS1, ATP8B4, ATP9B, ATPAF1, ATPAF2, ATPSCKMT, ATR, ATRAID, ATRN, ATRNL1, ATRX, ATXN10, ATXN1L, ATXN2, ATXN2-AS, ATXN2L, ATXN7, ATXN7L1, ATXN7L3, ATXN7L3B, AUP1, AURKA, AURKAIP1,
AUTS2, AVPI1, AXDND1, AXIN2, AZIN1, AZIN2, B2M, B3GALNT2, B3GALT4, B3GALT6, B3GALT9, B3GAT3, B3GLCT, B4GALNT3, B4GALT3, B4GALT5, B4GALT7, B9D1, BABAM1, BABAM2, BACC1, BACH1-IT1, BACH2, BAG1, BAG2,
BAG4, BAG5, BAG6, BAHCC1, BAIAP2, BAIAP2-DT, BAIAP2L1, BAIAP3, BANF1, BANK1, BANP, BAP1, BARD1, BASP1, BATF, BAZ1B, BAZ2A, BAZ2B, BBLN, BBOF1, BBS1, BBS10, BBS12, BBS4, BBS5,
BBX, BCAP29, BCAR1, BCAR3, BCAS1, BCAS2, BCAS3, BCAS4, BCCIP, BCDIN3D-AS1, BCKDHA, BCKDHB, BCL10, BCL2L1, BCL2L11, BCL2L12, BCL2L13, BCL2L14, BCL2L2, BCL2L2-PABPN1, BCL6, BCL7B, BCL7C, BCL9, BCLAF1,
BCO1, BCRP2, BCS1L, BDKRB1, BDKRB2, BDNF-AS, BDP1, BECN1, BEGAIN, BEND3, BEND5, BEND6, BEST3, BET1, BET1L, BFSP1, BGLT3, BHLHE22-AS1, BHLHE40, BHLHE40-AS1, BICD1, BICD2, BICDL2, BICRA, BICRA-AS2,
BICRAL, BIN1, BIN3, BIRC2, BIRC5, BIRC6, BIVM, BKGD, BLCAP, BLM, BLMH, BLNK, BLOC1S1, BLOC1S3, BLOC1S5, BLOC1S5-TXNDC5, BLOC1S6, BLTP1, BLTP2, BLTP3B, BLTP3B-DT, BLVRA, BLZF1, BMAL1, BMERB1,
BMF, BMI1, BMP2K, BMP2K-DT, BMP4, BMPR1AP1, BMPR1B, BMS1, BMS1P4, BMS1P4-AGAP5, BMX, BNIP1, BNIP2, BNIP3L, BOD1, BOD1L1, BOLA1, BORCS5, BORCS7, BORCS8, BPGM, BPNT1, BPTF, BRAF, BRAP,
BRCA1, BRD10, BRD3OS, BRD4, BRD7, BRD8, BRD9, BRF1, BRF2, BRI3, BRICD5, BRINP3, BRINP3-DT, BRIP1, BRIX1, BRIX1P1, BRMS1, BROX, BRPF1, BRWD1, BRWD1P3, BSCL2, BSDC1, BST1, BTAF1,
BTBD1, BTBD19, BTBD6, BTD, BTF3L4, BTG1, BTG3-AS1, BTK, BTNL12P, BTNL9, BUB1, BUB1B, BUD13, BUD13-DT, BUD23, BUD31, BX284668.6, BYSL, BZW1, BZW2, C10orf143, C10orf88, C11orf24, C11orf52, C11orf65,
C11orf68, C12orf42-AS1, C12orf43, C12orf56, C12orf57, C12orf60, C12orf74, C12orf75, C12orf76, C13orf46, C14orf93, C15orf40, C16orf46, C16orf95, C16orf95-DT, C17orf100, C17orf107, C17orf67, C17orf75, C18orf32, C19orf12, C19orf25, C19orf38, C19orf44, C19orf47,
C19orf48P, C19orf53, C19orf81, C1D, C1orf105, C1orf116, C1orf122, C1orf141, C1orf185, C1orf21, C1orf21-DT, C1orf216, C1orf220, C1orf35, C1orf52, C1orf53, C1orf74, C1QBP, C1QTNF1, C1RL, C1S, C2, C20orf96, C21orf58, C21orf91,
C22orf39, C2CD2L, C2CD3, C2CD5, C2orf15, C2orf68, C2orf72, C2orf76, C2orf80, C2orf92, C3orf38, C3orf62, C4orf36, C4orf46, C4orf51, C4orf54, C5, C5orf15, C5orf22, C5orf24, C5orf34, C5orf58, C6orf120, C6orf52, C6orf62,
C6orf89, C7, C8G, C8orf33, C8orf34-AS1, C8orf44, C9orf152, C9orf163, C9orf43, C9orf72, C9orf78, C9orf85, CA1, CA12, CA13, CA8, CAAP1, CAB39, CAB39L, CABIN1, CABLES1, CABLES2, CACNA1D, CACNA2D4, CACNB4,
CACTIN, CACUL1, CACYBP, CAD, CADM1, CADPS2, CALCOCO1, CALCOCO2, CALD1, CALM1, CALM2, CALM3, CALML4, CALR, CALR3, CALU, CAMK1, CAMK2B, CAMK2G, CAMKK1, CAMKK2, CAMTA1, CAND1, CANT1, CANX,
CAP1, CAP1P1, CAPN10, CAPN13, CAPN14, CAPN15, CAPN2, CAPN8, CAPNS1, CAPNS1P1, CAPRIN1, CAPRIN2, CAPS2, CAPSL, CAPSL-DT, CAPZA1, CAPZA2, CAPZB, CARD14, CARF, CARM1, CARMIL1, CARNMT1, CARS2, CASC11,
CASC2, CASD1, CASK, CASKIN2, CASP3, CASP4, CASP6, CASP8, CASP9, CAST, CASZ1, CAT, CATSPER2P1, CATSPERB, CATSPERD, CATSPERG, CAVIN4, CBFA2T2, CBLB, CBLL1, CBLL1-AS1, CBLN2, CBLN3, CBR3-AS1, CBX4,
CBX5, CBX8, CBY1, CCAR1, CCAR2, CCDC102B, CCDC106, CCDC107, CCDC112, CCDC12, CCDC124, CCDC125, CCDC126, CCDC134, CCDC136, CCDC137, CCDC138, CCDC142, CCDC146, CCDC149, CCDC15, CCDC157, CCDC159, CCDC163, CCDC17,
CCDC171, CCDC174, CCDC177, CCDC180, CCDC183, CCDC191, CCDC192, CCDC198, CCDC24, CCDC28A, CCDC28A-AS1, CCDC30, CCDC43, CCDC47, CCDC51, CCDC57, CCDC59, CCDC6, CCDC61, CCDC66, CCDC7, CCDC77, CCDC80, CCDC82, CCDC85C,
CCDC86, CCDC86P2, CCDC88A, CCDC88B, CCDC88C, CCDC9, CCDC90B, CCDC93, CCDST, CCHCR1, CCM2, CCN1, CCN3, CCN5, CCNA2, CCNB2, CCNB3, CCNC, CCND1, CCND3, CCNDBP1, CCNF, CCNG1, CCNG2, CCNH,
CCNI, CCNJL, CCNK, CCNL1, CCNL2, CCNT1, CCNT2, CCNYL1, CCPG1, CCSAP, CCSER2, CCT3, CCT4, CCT5, CCT6A, CCT6B, CCT6P1, CCT7, CCT8, CCZ1B, CCZ1P1, CD101-AS1, CD164, CD274, CD276,
CD2AP, CD2BP2, CD300LG, CD320, CD46, CD63, CD63-AS1, CD81, CD82, CD99, CDADC1, CDC123, CDC14A, CDC16, CDC20, CDC20-DT, CDC23, CDC25A, CDC25B, CDC25C, CDC34, CDC37, CDC37L1, CDC37L1-DT, CDC40,
CDC42, CDC42BPB, CDC42BPG, CDC42EP4, CDC42SE1, CDC50A, CDC5L, CDC6, CDC7, CDC73, CDCA2, CDCA3, CDCA5, CDCA7, CDCA7L, CDCA8, CDCP1, CDCP2, CDH13-AS2, CDH15, CDH18, CDH26, CDH7, CDHR3, CDIN1,
CDIPT, CDIPTOSP, CDK1, CDK11A, CDK11B, CDK12, CDK13, CDK14, CDK17, CDK18, CDK19, CDK2, CDK20, CDK2AP2, CDK3, CDK5, CDK5R1, CDK5RAP1, CDK5RAP2, CDK5RAP3, CDK7, CDK9, CDKAL1, CDKL1, CDKL3,
CDKL4, CDKN1A, CDKN1B, CDKN2AIP, CDKN2B, CDKN2B-AS1, CDKN2C, CDKN2D, CDKN3, CDON, CDPF1, CDR2, CDR2-DT, CDS1, CDS2, CDT1, CEACAM22P, CEBPA, CEBPA-DT, CEBPB-AS1, CEBPG, CECR2, CELF1, CELF6, CELSR2,
CELSR3, CEMIP2, CEMP1, CENPA, CENPB, CENPBD1P, CENPC, CENPE, CENPF, CENPH, CENPK, CENPL, CENPM, CENPN, CENPO, CENPP, CENPQ, CENPS, CENPS-CORT, CENPU, CENPW, CENPX, CEP112, CEP120, CEP128,
CEP131, CEP135, CEP152, CEP164, CEP192, CEP20, CEP250, CEP350, CEP41, CEP44, CEP55, CEP57, CEP63, CEP76, CEP85, CEP89, CEP95, CEPT1, CERS2, CERS4, CERS6, CERS6-AS1, CERT1, CES2, CETN2,
CETN3, CETN3-AS1, CFAP107, CFAP144, CFAP161, CFAP184-OT1, CFAP20, CFAP221, CFAP263, CFAP298, CFAP298-TCP10L, CFAP410, CFAP43, CFAP45, CFAP46, CFAP52, CFAP54, CFAP57, CFAP61, CFAP65, CFAP65-AS1, CFAP69, CFAP70, CFAP74, CFAP77,
CFAP90, CFAP91, CFAP96, CFAP97, CFDP1, CFHR5, CFL1, CFL1P1, CGGBP1, CGNL1, CGRRF1, CHAC1, CHAF1A, CHAF1B, CHAMP1, CHCHD1, CHCHD2, CHCHD3, CHCHD5, CHCHD6, CHCHD7, CHCT1, CHD1L, CHD2, CHD3,
CHD6, CHD7, CHD8, CHD9, CHEK1, CHERP, CHFR, CHID1, CHKA, CHLSN, CHM, CHMP1A, CHMP1B, CHMP2A, CHMP2B, CHMP3, CHMP4A, CHMP4B, CHMP4C, CHMP5, CHMP6, CHMP7, CHN1, CHP1, CHPF,
CHPT1, CHRAC1, CHRM1-AS1, CHRM3, CHRM3-AS2, CHRNA2, CHRNA4, CHRNA5, CHST10, CHST12, CHSY1, CHTF18, CHTOP, CHUK, CHURC1, CHURC1-FNTB, CIAO1, CIAO2B, CIAO3, CIAPIN1, CIB1, CIBAR1-DT, CIC, CIDEB, CIDECP1,
CILK1, CIMAP1B, CIMIP2B, CINP, CIP2A, CIPC, CIRBP, CISD2, CISD3, CISH, CIT, CITED1, CITED2, CITED4, CKAP2, CKAP2-DT, CKAP2L, CKAP5, CKMT2-AS1, CKS1B, CKS2, CLASP1, CLCC1, CLCN1, CLCN3,
CLCN6, CLCN7, CLDN10, CLDN11, CLDN3, CLDN4, CLDN7, CLDN8, CLDND1, CLEC2A, CLEC9A, CLGN, CLIC1, CLIC2, CLINT1, CLIP1, CLIP2, CLIP4, CLK1, CLK2, CLK3, CLMAT3, CLMP, CLN3, CLN5,
CLN8, CLN8-AS1, CLNK, CLNS1A, CLP1, CLPB, CLPP, CLPTM1, CLPTM1L, CLSTN1, CLSTN2, CLSTN3, CLTA, CLTB, CLTC, CLUH, CLUL1, CLVS1, CLYBL, CMC2, CMKLR2, CMTR1, CMTR2, CNBD2, CNDP2,
CNEP1R1, CNGA3, CNGA4, CNIH2, CNIH3, CNKSR2, CNKSR3, CNNM2, CNNM3, CNNM4, CNOT1, CNOT10, CNOT11, CNOT12, CNOT3, CNOT4, CNOT6, CNOT7, CNOT9, CNP, CNPY2, CNPY4, CNST, CNTD1, CNTLN,
CNTN3, CNTNAP2, CNTNAP3, CNTRL, CNTROB, COA1, COA4, COA5, COA6, COA6-AS1, COA7, COA8, COASY, COBLL1, COG1, COG2, COG3, COG4, COG5, COG7, COG8, COIL, COL11A1, COL14A1, COL16A1,
COL18A1, COL1A1, COL4A2, COL5A1, COL9A1, COL9A3, COLCA1, COLEC10, COLGALT1, COLQ, COMMD1, COMMD10, COMMD2, COMMD3, COMMD3-BMI1, COMMD4, COMMD5, COMMD6, COMMD9, COMT, COMTD1, COP1, COPA, COPB1, COPB2,
COPB2-DT, COPE, COPG1, COPG2, COPS2, COPS3, COPS4, COPS5, COPS6, COPS7A, COPS7B, COPS8, COPS8-DT, COPS9, COPZ1, COQ10B, COQ4, COQ5, COQ6, COQ7, COQ7-DT, COQ8A, COQ8B, COQ9, CORO1C,
CORO2A, COSMOC, COX10, COX10-DT, COX11, COX14, COX16, COX17, COX18, COX19, COX20, COX5A, COX5B, COX6A1, COX6B1, COX6C, COX6CP13, COX7A2, COX7A2L, COX7B, COX7C, COX8A, COXFA4, CP, CPAP,
CPD, CPE, CPEB2, CPEB2-DT, CPEB3, CPED1, CPLANE1, CPLANE2, CPNE1, CPNE3, CPNE4, CPNE7, CPNE8, CPOX, CPPED1, CPQ, CPSF1, CPSF2, CPSF3, CPSF4, CPSF7, CPT2, CPTP, CRACDL, CRADD,
CRAMP1, CRAT, CRB1, CRBN, CRCT1, CREB3, CREB3L2, CREB3L4, CREB5, CREBBP, CREBL2, CREBRF, CREBZF, CRELD1, CRELD2, CRIPTO, CRISP3, CRISPLD1, CRK, CRKL, CRLF3, CRLS1, CRNKL1, CROCCP2, CROT,
CRTC1, CRTC2, CRTC3, CRTC3-AS1, CRY2, CRYAB, CRYBB2P1, CRYBG1, CRYBG2, CRYGEP, CRYZ, CRYZL1, CRYZL2P-SEC16B, CS, CSAD, CSAG1, CSAG4, CSE1L-DT, CSGALNACT1, CSGALNACT1-AS1, CSK, CSMD1, CSN1S1, CSN1S2AP, CSNK1A1,
CSNK1D, CSNK1E, CSNK1G1, CSNK1G2, CSNK1G3, CSNK2A1, CSNK2A2, CSNK2B, CSPG5, CSPP1, CSRNP1, CSRNP2, CSRP1, CSRP1-AS1, CSTB, CSTF1, CSTF2T, CSTF3, CSTF3-DT, CSTPP1, CT62, CTBP1-AS, CTBP2, CTDNEP1, CTDP1,
CTDP1-DT, CTDSP1, CTDSP2, CTDSPL2, CTH, CTNNA1, CTNNA3, CTNNAL1, CTNNB1, CTNNBIP1, CTNNBL1, CTNND1, CTNND2, CTNS, CTPS1, CTR9, CTSA, CTSB, CTSD, CTSH, CTSL, CTSS, CTSZ, CTTN, CTTNBP2,
CTTNBP2NL, CTU1, CTU2, CTXN3, CTXND1, CU104787.1, CUBN, CUEDC2, CUL2, CUL3, CUL4A, CUL4B, CUL5, CUL7, CUL9, CUX1, CUZD1, CWC15, CWC25, CWC27, CWF19L1, CWF19L2, CXADR, CXCL11, CXCL13,
CXCL8, CXCL9, CXXC1, CXXC5, CYB561, CYB561A3, CYB561D2, CYB5A, CYB5B, CYB5D1, CYB5D2, CYB5R3, CYB5R5, CYBC1, CYC1, CYCS, CYLD, CYP11A1, CYP20A1, CYP27A1, CYP2C8, CYP2E1, CYP2R1, CYP2U1, CYP2W1,
CYP3A43, CYP3A5, CYP46A1, CYP4A11, CYP4B1, CYP4F11, CYP4F12, CYP4F8, CYP4V2, CYP4Z1, CYP51A1, CYP51A1-AS1, CYP7A1, CYREN, CYRIB, CYTH1, CYTH2, CYTIP, CZIB, CZIB-DT, DAAM1, DAB1, DAB2, DAB2IP, DAG1,
DAGLB, DALRD3, DAP-DT, DAP3, DAPK2, DAPK3, DARS1, DARS2, DAZAP1, DAZAP2, DBF4B, DBI, DBNL, DBP, DBR1, DBT, DCAF1, DCAF10, DCAF11, DCAF12, DCAF13, DCAF15, DCAF16, DCAF4, DCAF7,
DCAF8, DCAF8-DT, DCAKD, DCBLD2, DCDC1, DCK, DCLK2, DCLRE1B, DCLRE1C, DCP1A, DCP1B, DCP2, DCPH1, DCPS, DCTN2, DCTN3, DCTN4, DCTN5, DCTN6, DCTN6-DT, DCTPP1, DCUN1D2, DCUN1D3, DCUN1D4, DCUN1D5,
DDA1, DDAH1, DDB1, DDB2, DDC, DDHD2, DDIAS, DDIT3, DDIT4, DDIT4-AS1, DDO, DDOST, DDR1, DDR2, DDX1, DDX10, DDX10P1, DDX11, DDX11-AS1, DDX18, DDX19A, DDX19A-DT, DDX19B, DDX21, DDX23,
DDX24, DDX27, DDX31, DDX39A, DDX39B, DDX39B-AS1, DDX3Y, DDX41, DDX42, DDX43, DDX46, DDX47, DDX49, DDX5, DDX50, DDX51, DDX52, DDX54, DDX55, DDX56, DDX59, DDX59-AS1, DDX5P1, DDX6, DEFA8P,
DEFB108B, DEFB108F, DEFB132, DEFB134, DEGS1, DEGS2, DEK, DENND11, DENND1A, DENND1B, DENND2C, DENND3, DENND4A, DENND4B, DENND4C, DENND5A, DENND5B, DENND5B-AS1, DENND6B, DENR, DEPDC1-AS1, DEPDC1B, DEPDC4, DEPDC5, DEPP1,
DERA, DERL1, DERL2, DERL3, DET1, DFFA, DGAT1, DGAT2, DGAT2-DT, DGCR8, DGKA, DGKD, DGKH, DGKI, DGKZ, DGLUCY, DGUOK, DHCR24, DHCR7, DHCR7-DT, DHDDS, DHFR, DHFR2, DHODH, DHPS,
DHRS1, DHRS11, DHRS12, DHRS13, DHRS7, DHRS7B, DHTKD1, DHX15, DHX16, DHX29, DHX30, DHX32, DHX33, DHX36, DHX38, DHX40, DHX57, DHX8, DHX9, DIABLO, DIAPH1, DIAPH1-AS1, DIAPH3, DICER1, DICER1-AS1,
DIDO1, DIO2, DIP2A, DIP2A-IT1, DIP2B, DIP2C, DIPK1A, DIRAS2, DIRC3, DIS3L, DIS3L2, DISC1, DISP3, DIXDC1, DKC1, DLAT, DLC1, DLD, DLEU2, DLG1, DLG2, DLG4, DLG5, DLGAP1, DLGAP5,
DLL1, DLST, DMAC2, DMAC2L, DMAP1, DMC1, DMRT1, DMTF1, DMTF1-AS1, DMXL1, DMXL2, DNA2, DNAAF10, DNAAF19, DNAAF3, DNAAF4, DNAAF4-CCPG1, DNAAF5, DNAAF8, DNAH11, DNAH12, DNAH2, DNAH5, DNAH7, DNAH8,
DNAI1, DNAI3, DNAI4, DNAJB1, DNAJB11, DNAJB12, DNAJB14, DNAJB2, DNAJB3, DNAJB4, DNAJB5, DNAJB5-DT, DNAJB9, DNAJC10, DNAJC11, DNAJC14, DNAJC16, DNAJC19, DNAJC2, DNAJC24, DNAJC25, DNAJC25-GNG10, DNAJC27, DNAJC27-AS1, DNAJC30,
DNAJC5B, DNAJC6, DNAJC7, DNAJC8, DNAJC9-AS1, DNAL1, DNAL4, DNASE1, DNASE2, DNASE2B, DNHD1, DNLZ, DNM1L, DNM2, DNMBP, DNMBP-AS1, DNMT1, DNMT3B, DNPEP, DNPEP-AS1, DNPH1, DNTTIP1, DNTTIP2, DOCK10, DOCK3,
DOCK4, DOCK5, DOCK7, DOCK7-DT, DOCK9, DOHH, DOLK, DOLPP1, DONSON, DOP1B, DORIP1, DOT1L, DPAGT1, DPCD, DPF1, DPF3, DPH1, DPH2, DPH3, DPH5, DPH5-DT, DPH6, DPH6-DT, DPH7, DPM1,
DPM2, DPM3, DPP3, DPP4, DPP7, DPP8, DPP9, DPY19L1, DPY19L4, DPY30, DPYD-AS1, DPYSL3, DR1, DRAM1, DRAM2, DRAP1, DRC10, DRC3, DRC4, DRC8, DRC9, DRG1, DRG2, DROSHA, DSCAM-AS1,
DSCC1, DSE, DSEL-AS1, DSG1-AS1, DSG2, DSP, DSP-AS1, DST, DSTYK, DTD1, DTD2, DTL, DTNA, DTNB, DTWD1, DTWD2, DTX3L, DTYMK, DUBR, DUS1L, DUS2, DUS4L, DUSP1, DUSP10, DUSP11,
DUSP12, DUSP16, DUSP18, DUSP19, DUSP4, DUSP5, DUSP7, DUSP8, DUT, DUXAP1, DUXAP11, DVL2, DVL3, DXO, DYM, DYNC1I2, DYNC1LI2, DYNC1LI2-DT, DYNC2H1, DYNC2I1, DYNC2I2, DYNC2LI1, DYNLL1, DYNLL2, DYNLL2-DT,
DYNLRB1, DYNLRB2, DYNLT2, DYRK1A, DYRK4, DZANK1, DZIP3, E2F1, E2F3, E2F4, E2F5, E2F6, E2F8, E4F1, EAPP, EARS2, EBAG9, EBF4, EBLN3P, EBNA1BP2, EBPL, ECD, ECE2, ECH1, ECHDC2,
ECI1, ECI2, ECSIT, ECT2, EDA, EDC3, EDC4, EDDM13, EDEM1, EDEM3, EDF1, EDN2, EDN3, EDRF1, EDRF1-DT, EEA1, EED, EEF1A1, EEF1A1P23, EEF1A1P36, EEF1A1P4, EEF1AKMT2, EEF1AKMT3, EEF1B2, EEF1D,
EEF1E1, EEF2, EEF2K, EEF2KMT, EEFSEC, EEIG1, EEIG2, EEPD1, EFCAB11, EFCAB13, EFCAB14, EFCAB7, EFHB, EFHC1, EFHC2, EFHD1, EFL1, EFNA1, EFNA3, EFNA5, EFNB2, EFTUD2, EGF, EGLN1, EGLN3,
EHBP1, EHBP1L1, EHD1, EHD3, EHD4, EHF, EHHADH, EHMT1, EHMT2, EIF1, EIF1AD, EIF1AY, EIF1B, EIF2A, EIF2AK1, EIF2AK2, EIF2AK3, EIF2AK3-DT, EIF2B1, EIF2B3, EIF2B4, EIF2B5, EIF2D, EIF2S1, EIF2S3,
EIF3B, EIF3D, EIF3E, EIF3F, EIF3G, EIF3H, EIF3J, EIF3J-DT, EIF3K, EIF3L, EIF3M, EIF4A1, EIF4A1P7, EIF4A2, EIF4A3, EIF4B, EIF4E2, EIF4EBP3, EIF4ENIF1, EIF4G1, EIF4G2, EIF4G3, EIF4H, EIF5, EIF5A2,
EIF5B, EIF6, EIPR1, ELAC2, ELAVL1, ELAVL2, ELF1, ELF2, ELF3, ELFN1-AS1, ELK1, ELK3, ELK4, ELL3, ELMO2, ELMO3, ELMOD2, ELMOD3, ELOA-AS1, ELOB, ELOC, ELOF1, ELOVL1, ELOVL5, ELOVL7,
ELP1, ELP2, ELP3, ELP4, ELP5, ELP6, EMB, EMC1, EMC1-AS1, EMC10, EMC2, EMC3, EMC4, EMC7, EMC9, EMD, EME1, EME2, EMG1, EMG1-1, EML1, EML6, EMP1, EMSY, EMX1,
EMX2OS, EN2, EN2-DT, ENAH, ENC1, ENDOD1, ENDOU, ENDOV, ENGASE, ENO1, ENO1-AS1, ENO4, ENOPH1, ENOSF1, ENPP3, ENPP5, ENSA, ENSG00000004866, ENSG00000064489, ENSG00000100101, ENSG00000105793, ENSG00000111671, ENSG00000111780, ENSG00000115239, ENSG00000116652,
ENSG00000116957, ENSG00000119812, ENSG00000120709, ENSG00000124224, ENSG00000124593, ENSG00000125695, ENSG00000126861, ENSG00000130703, ENSG00000132204, ENSG00000133808, ENSG00000133961, ENSG00000139323, ENSG00000140650, ENSG00000141858, ENSG00000141979, ENSG00000144455, ENSG00000144785, ENSG00000145075, ENSG00000145391, ENSG00000152926, ENSG00000158169, ENSG00000158747, ENSG00000159216, ENSG00000163156, ENSG00000164053,
ENSG00000165121, ENSG00000166272, ENSG00000167774, ENSG00000167807, ENSG00000168852, ENSG00000169093, ENSG00000169253, ENSG00000170919, ENSG00000171570, ENSG00000174840, ENSG00000176124, ENSG00000176510, ENSG00000176700, ENSG00000177173, ENSG00000178457, ENSG00000178636, ENSG00000178882, ENSG00000179082, ENSG00000179101, ENSG00000179362, ENSG00000179420, ENSG00000180385, ENSG00000180867, ENSG00000181222, ENSG00000181355
